Relations of Homo sapiens MAN1A2 in curated interaction databases, through Pathway Commons

MAN1A2 interacts with ADAM32 (IntAct/BioGRID) [PMID 28514442, 33961781]; ATF2 (BIND) [PMID 15546613]; ATP2A3 (BioGRID) [PMID 33961781]; B4GAT1 (IntAct/BioGRID) [PMID 28514442, 33961781]; BSG (BioGRID) [PMID 34709727]; C5AR2 (IntAct/BioGRID) [PMID 28514442, 33961781]; CD1A (BioGRID) [PMID 33961781]; CD1B (IntAct/BioGRID) [PMID 26186194, 28514442, 33961781]; CD1E (IntAct/BioGRID) [PMID 28514442, 33961781]; CHRNB2 (BioGRID) [PMID 33961781]; CHRNB4 (BioGRID) [PMID 33961781]; CLDND1 (IntAct/BioGRID) [PMID 26186194, 28514442, 33961781]; CLU (IntAct/BioGRID) [PMID 28514442, 33961781]; E2F1 (BIND) [PMID 11799066, 11799067, 15706352, 15731768]; E2F2 (BIND) [PMID 15706352]; E2F3 (BIND) [PMID 15706352]; E2F4 (BIND) [PMID 11799066, 11799067, 15525513, 15706352, 15782160, 15861133]; EGR2 (BIND) [PMID 11909874]; EGR3 (BIND) [PMID 11909874]; ESR1 (IntAct/BioGRID) [PMID 31527615]; ESR2 (BioGRID) [PMID 29509190]; FAM241A (BioGRID) [PMID 33961781]; FOS (IntAct) [PMID 20195357]; FOXM1 (BIND) [PMID 15654331]; GTF2F2 (IntAct) [PMID 20195357].
MAN1A2 interacts with HNRNPH1 (BioGRID) [PMID 26760575]; IL13RA2 (IntAct/BioGRID) [PMID 28514442, 33961781]; JARID2 (BIND) [PMID 15542826]; JUN (BIND) [PMID 15546613]; KDM5A (BIND) [PMID 15949438]; MAGEA8 (BioGRID) [PMID 33961781]; MBD1 (BIND) [PMID 14633992]; MECP2 (BIND) [PMID 14633992]; MED6 (BIND) [PMID 15808511]; NIPAL1 (BioGRID) [PMID 33961781]; NRSN1 (BioGRID) [PMID 33961781]; PARP1 (BIND) [PMID 15808511]; PLEKHA4 (BioGRID) [PMID 31091453]; PMEL (IntAct/BioGRID) [PMID 28514442, 33961781]; POLR2A (BIND) [PMID 15899964]; PRKN (BioGRID) [PMID 35509820]; PTPRO (BioGRID) [PMID 27432908]; RB1 (BIND) [PMID 15949438]; RBL2 (BIND) [PMID 15525513, 15861133]; RBM11 (IntAct) [PMID 35914814]; RHOBTB1 (BIND) [PMID 15949438]; RNF4 (BioGRID) [PMID 29180619]; SCARA3 (IntAct/BioGRID) [PMID 26186194, 28514442, 33961781]; SCGB2A2 (IntAct/BioGRID) [PMID 28514442]; SMAD9 (IntAct/BioGRID/HPRD) [PMID 15231748].
MAN1A2 interacts with SMARCA4 (BIND) [PMID 15780937]; SP1 (IntAct) [PMID 20195357]; TAF1 (BIND) [PMID 15899964, 15988478]; TGOLN2 (BioGRID) [PMID 35696571]; THRA (BIND) [PMID 15808511]; TLR5 (IntAct/BioGRID) [PMID 28514442, 33961781]; TMED10 (BioGRID) [PMID 35271311]; TMED2 (BioGRID) [PMID 35271311]; TMEM30B (IntAct/BioGRID) [PMID 28514442, 33961781]; TMEM59 (BioGRID) [PMID 33961781]; TNFSF18 (BioGRID) [PMID 33961781]; TRHDE (IntAct/BioGRID) [PMID 28514442, 33961781]; TSPAN15 (BioGRID) [PMID 33961781]; TTYH1 (BioGRID) [PMID 33961781]; UBE3B (BioGRID) [PMID 35271311]; VIRMA (BioGRID) [PMID 29507755]; ZBTB33 (BIND) [PMID 15543138].